CHAMP1 (chromosome alignment maintaining phosphoprotein 1)
Homo sapiens, ChEA3 tissue library, breast

Content: genes co-expressed with the factor in samples of this tissue

Co-expressed genes (300):
TFDP1, TUBGCP3, IPO5, DTL, NUP153, BUB1B, UTP4, CUL4A, NAF1, INTS7, BORA, PATL1, ARHGAP11A, GART, PAICS, POGLUT2, STIL, FOXM1, PSME3, MED14, UBQLN2, SACK1D, KPNA3, OBI1, NDC1,
NUCLEOLIN, MTFR2, HASPIN, TCP1, NLN, SKP2, TSLIG3B, RMI1, ERLIN1, DIAPH3, NIPA2, DONSON, IPO8, MTBP, ECT2, AP3M1, C4orf46, MBTPS2, NUDT15, CDCA7, DAG1, WDCP, CKAP2, RRM2, DCAF1,
E2F8, NEK2, MKI67, TPX2, DLAT, PRPF8, POLR3B, LDHB, OXSR1, PIGCP1, WDR76, CDC25A, SHCBP1, RAD54L, ZNHIT6, TARDBP, PAFAH1B1, CKAP2L, MIEF1, NUSAP1, NCAPD3, KIF23, TAF2, API5, AC069282.6,
SSRP1, CTPS1, WASF1, MCU, PIGW, ABCE1, EXO1, ATP2A2, RP11-530A18.1, TTI1, KIF4A, DHX33, IPO9, EIF4G2, TEX30, UTP25, CHEK1, PLK1, CS, MRS2, SYNJ1, SCML2, NOLC1, RUMY3, KNSTRN,
RAD51AP1, ANLN, COQ3, RFC4, KIF18B, TMEM209, FBXO5, SKA3, DSCC1, MELK, UBQLN1, RIMOC1, NCOA6, PPP1CC, GOT2, TMEM69, SUCLA2, CENPV, ASS1P12, TMED5, G3BP2, PCGF6, USP14, PLAGL2, KDM1B,
LRRC40, FASTKD5, SUPV3L1, URB2, CDK1, IPO7, ELAVL1, C5orf34, PCID2, NCAPH, CSE1L, SASS6, GGH, CEP55, HCCS, CSNK2A1, PSAT1, TFG, KPNA4, CNOT1, UBAP2L, COX10, LARP1, CDC7, TSLIG3A,
STRAP, GPR180, TAF1A, ZFP69B, ZBED4, ZNF391, ZFP91, TFB2M, TTK, TYMS, ORC1, CYCS, TMX2, GTF3C4, SPAG5, LBR, ZW10, COA7, MTRR, PIGU, SMC2, BUB1, BIVM, RRM1, SMIM13,
SUZ12, DEPDC1, NUP50, KIFBP, NEIL3, POM121C, TPP2, NCAPG, C8orf76, SLC7A1, KIF11, DEPDC1B, CDC20, DHFRP1, KIF20A, SMG7, LIG4, SGO2, PLEKHA8, ATP5F1B, GEMIN8P4, MAD2L1, PITPNB, HNRNPR, RP11-598P20.3,
PNO1, PPP2R1B, YWHAE, CDCA3, PPAT, VDAC2, MRPL13, HNRNPA2B1, CENPA, FH, RNF111, CKAP5, NSUN2, AC021106.1, HS2ST1, TOP2A, GLMN, PLK4, AMER1, SLC71A2, PLS3, KIF18A, PPID, DNM1L, LACTB2,
MCMBP, PAK1IP1, RBL1, CCNA2, PRIM2, AASDHPPT, TEAD4, USP28, SCAF4, LRRC42, DDX21, CDC6, AIRIM, AC073415.2, C5orf22, CDK8, SOAT1, TIMM17A, CEP97, ERCC6L, GUF1, NUP160, VPS26A, E2F7, CDCA8,
NEMP1, KIF24, MSH2, ERI1, HSPD1, CCDC86, CHM, PBK, SLC35F2, TCP11L1, TBC1D31, WWC2, NIFK, SYNCRIP, NCBP1, NANP, PDSS1, SDHD, CIP2A, CSTF3, NFYA, ICMT, UBE2G1, CCT8, TRIM32,
GMNN, OTUD4, TYW3, KDM4D, CHORDC1, CCNB2, NUS1, KIF2C, AL022067.1, HSPA8, PSMD2, MRPL37, ARL6, TXNDC12, OGFOD1, ARL2BP, CHAC2, CDCA5, KIAA1549, FIGNL1, GTF2H3, AAR2, KCNQ5, ZNF35, CHAF1B
